Set: SNU626
Species: Homo sapiens
Database: Harmonizome dataset CCLE Cell Line Gene CNV Profiles
Description: cell line derived from central_nervous_system (Cancer Cell Line Encyclopedia)
Set type: cell line
Association: gene-cell line associations by copy number variation of gene across cell lines
Measurement: copy number variation by microarray

High copy number (635):
HERC2P9, CCL4L2, CCL4L1, CCL3L1, CCL3L3, MIR5009, ARHGEF5, MIR125B2, ASL, CRCP, SBDS, TMEM248, LOC493754, LINC00174, GUSB, VKORC1L1, SNORA22, CCT6A2P, GTF2IRD1P1, RABGEF1, YWHAEP1, ZNF680, LOC641746, ZNF107, MIR3914-2,
MIR3914-1, KCTD7, ZNF138, ZNF117, ERV3-1, ZNF273, CCT6A3P, INTS4P2, LOC441242, GALNT17, ZNF736, STAG3L4, PMS2P4, MIR99AHG, ZNF92, STAG3L2, PMS2P5, GTF2IRD2, NCF1, SPDYE7P, KRTAP4-7, NSUN5P2, POM121, LIMK1, METTL27,
CLDN4, ABHD11, CLDN3, BICDL3P, MIR4284, ELN, TMEM270, EIF4H, LAT2, MIR590, VPS37D, RFC2, CASTOR2, GTF2IRD2B, RCC1L, NCF1C, TBL2, MLXIPL, BCL7B, GTF2I, FZD9, BAZ1B, RHBDD2, MIR4651, SNORA14A,
TMEM120A, POR, CCL26, MDH2, CCL24, STYXL1, STAG3L3, NCF1B, LRRC37A2, STX1A, DNAJC30, BUD23, FKBP6, CLIP2, TRIM74, STAG3L1, TRIM73, NSUN5P1, SPDYE5, POM121C, FDPSP2, DTX2, NSF, TRIM50, GTF2IRD2P1,
NSUN5, LINC01005, GTF2IRD1, SBDSP1, PMS2P3, ZNF727, SRRM3, HSPB1, YWHAG, SSC4D, ZP3, LOC100287704, ARHGEF34P, OR2A7, ZNF735, TPST1, POMZP3, ZNF733P, CALN1, WDR91, TMEM140, CYREN, STRA8, STMP1, FAM180A,
SLC13A4, INSIG1, NUP205, CNOT4, MTPN, LUZP6, PAXIP1-AS2, AUTS2, CNPY1, EN2, PAXIP1, PAXIP1-DT, HTR5A-AS1, HTR5A, FLJ40288, AGBL3, AHCYL2, NOBOX, RNF32, RNF32-DT, MIR153-2, LOC285889, LINC00244, TPI1P2, TNPO3,
MNX1, MNX1-AS1, PLXNA4, NOM1, LMBR1, LOC100506585, SMO, TSPAN33, BPGM, LOC407835, AKR1B1, SLC35B4, SHH, LRGUK, ZNF800, MIR592, BAGE, STRIP2, TPK1, UBE3C, DNAJB6, MIR595, NSFP1, PAX4, FSCN3,
GCC1, ARF5, FGL2, METTL2B, GARIN1A, LINC01000, KCP, ATP6V1F, LOC100130705, IRF5, CALU, OPN1SW, CCDC136, FLNC, AGK, MIR490, CALD1, GARIN1B, AKR1B15, AKR1B10, KIAA1549, ZC3HAV1L, CHRM2, LOC349160, ZC3HAV1,
LINC00689, NBEAP1, CCDC146, ESYT2, MIR5707, LEP, MIR129-1, IMPDH1, MIR593, PRRT4, RBM28, EXOC4, GSAP, NCAPG2, MIR4468, MIR548F4, HILPDA, SND1-IT1, PODXL, PRSS37, OR9A4, TAS2R38, CLEC5A, SSBP1, TAS2R4,
TAS2R3, TAS2R5, WEE2-AS1, WEE2, DENND11, LOC100130880, CREB3L2, TMEM213, PTN, DGKI, ATP6V0A4, SVOPL, PIP, SMKR1, RARRES2, LINC00996, ZNF775, LOC728743, REPIN1, GIMAP4, GIMAP7, GIMAP8, ZBED10P, LRRC61, CEP41,
MESTIT1, MEST, MIR335, CPA1, TYW1B, CPA2, SSMEM1, CPA4, CPA5, GIMAP6, GIMAP1, GIMAP1-GIMAP5, GIMAP5, TMEM176A, TMEM176B, AOC1, CUL1, CRYGN, MIR3907, WDR86-AS1, GBX1, WDR86, ABCF2, ASB10, SMARCD3,
NUB1, CHPF2, MIR671, KCNH2, ASIC3, ABCB8, TMUB1, FASTK, CDK5, SLC4A2, ATG9B, XRCC2, NOS3, LRRC4, APTR, CLEC2L, KLRG2, FMC1, HIPK2, PTPN12, LOC541473, RSBN1L, MGC27345, TRIM24, LUC7L2,
FMC1-LUC7L2, LOC100129148, IFT56, NDUFB2, NDUFB2-AS1, ADCK2, KLF14, AKR1D1, TSGA13, COPG2, DENND2A, LINC-PINT, KDM7A-DT, MKRN1, RAB19, SLC37A3, KLHDC10, TMEM209, MRPS33, VIPR2, AGAP3, RHEB, OR2A5, EZH2, TAS2R40,
RPL13AP17, ACTR3B, CASP2, GSTK1, TMEM139, OR6W1P, OR6V1, TMEM60, PHTF2, MIR96, MIR183, MIR182, RNA5SP244, OR2A12, OR2A2, OR2A25, NRF1, BAGE3, BAGE4, BAGE2, UBN2, PRKAG2-AS1, OR2A14, PRKAG2, POT1,
UBE2H, TBXAS1, MIR29B1, MIR29A, MKLN1, KDM7A, C7orf33, CHCHD3, LRRC37A, PDIA4, GALNT11, OR9A2, OR6B1, MIR3654, TAS2R41, TAS2R60, FAM131B, ZYX, EPHA1, OR2F1, CLCN1, GRM8, FABP5P3, LINC01003, GALNTL5,
ZNF467, KRABD3, SSPOP, OR2F2, ZC3HC1, SND1, ZNF786, ZNF425, ZNF746, ZNF212, ZNF777, ZNF282, ZNF783, LOC155060, ZNF398, GIMAP2, PARP12, KEL, TRPV5, SOFU1, EPHB6, TRPV6, ARL17B, DYNC2I1, DLD,
ZNF767P, PRSS1, ATP6V0E2, ATP6V0E2-AS1, DTX2P1-UPK3BP1-PMS2P11, TMEM178B, SYPL1, SLC26A3, CBLL1, LAMB1, CDHR3, LAMB4, NAMPT, RNY4, KMT2C, GNAT3, MTRNR2L6, GIGYF1, GNB2, PILRB, ACTL6B, MOSPD3, PCOLCE, TFR2, FBXO24,
SAP25, LRCH4, PCOLCE-AS1, CCDC71L, AGFG2, PNPLA8, ZNF862, RNF133, RNF148, HBP1, LOC93432, EFCAB10, MOXD2P, RINT1, ATXN7L1, SPDYE3, PMS2P1, SLC26A4-AS1, DUS4L, BCAP29, SLC26A4, COG5, GPR22, C1QTNF9, SPATA13-AS1,
MIR2276, LINC02903, DNAJB9, THAP5, SPATA13, PILRA, NYAP1, MEPCE, PPP1R35, ZCWPW1, TSC22D4, SPACDR, FEZF1, FEZF1-AS1, PIK3CG, PRKAR2B, GPC2, PVRIG, COPS6, CNPY4, TRAPPC14, LAMTOR4, MBLAC1, MIR4658, GAL3ST4,
STAG3, CASTOR3P, TAF6, AP4M1, MIR93, MCM7, MIR106B, MIR25, ATP12A, AMER2, PARP4, SLC26A5, ARL17A, ZDHHC20, MICU2, SKA3, SAP18, LINC00424, MRPL57, SRPK2, PMS2P9, MIPEPP3, SACS, ZKSCAN1, ZSCAN21,
ZNF3, RELN, RNU6-67P, SGCG, SEMA3C, LHFPL3-AS1, KMT2E-AS1, PCOTH, C1QTNF9B, SHISA2, AASS, MAGI2-AS3, RNF6, HGF, PTPRZ1, GNAI1, PABPC3, ACTR3C, TNFRSF19, MIPEP, LRRN3, FGF9, CDK8, RASA4CP, SPDYE1,
LINC00327, TPTE2P1, NUDT15, AZGP1, AZGP1P1, KRTAP9-8, MGC72080, MAGI2-AS2, TAS2R39, ASNS, ATP5MF, CPSF4, LINC01004, LOC100133091, CADPS2, SUCLA2, STARD3NL, MTRF1, MIR5006, KMT2E, RGCC, KBTBD7, OR7E37P, NAA16, LATS2,
VWA8-AS1, VWA8, NEUROD6, BASP1P1, LHFPL3-AS2, ITM2B, AOAH-IT1, ATP5MF-PTCD1, AKAP11, PTCD1, BUD31, TNFSF11, HERPUD2, OR2AE1, GJC3, TRIM4, MTMR6, XPO4, CYP3A43, MIR5692C2, CYP3A4, ORC5, MIR1200, CPAP, RB1-DT,
TSPAN12, GPR85, SMIM30, WBP4, CD36, SUGT1P3, ING3, AOAH, WNT16, KBTBD6, SLC46A3, PPP1R3A, KRTAP9-3, ZNF394, ZKSCAN5, ZNF789, TMEM168, GARS1, LOC401320, GPR141, SFRP4, INMT, CRHR2, GGCT, EPDR1,
NME8, MED4-AS1, MED4, NOD1, MIR320D1, NPTX2, ZNF277, MATCAP2, RNF17, EIF3IP1, TPTE2P6, ANLN, FAM216B, BHLHA15, PPP1R17, PDAP1, CYP3A5, CYP3A7, TMEM225B, ZSCAN25, LMTK2, MIR4499, CYP3A7-CYP3A51P, LNX2, ZNF655,
ZBED8L, DPY19L2P1, SEPTIN7, EEF1AKMT1, WASF3, GTF3A, MTIF3, DKFZP586I1420, NUP58, EEPD1

Low copy number (922):
GSX2, NLGN3, CELSR1, SERPINA6, EMSY, CHIC2, MED12, APOL2, MIR5579, MIR708, TTLL5, FAM66A, DEFB109A, CABLES1, KLHDC4, TSSC2, MYC, PIK3R3, OCIAD1, NBEA, DDT, DDTL, CES2, MIR1207, SLC7A5P2,
SMG1P3, LOC100190986, NPIPB3, TENM4, CASC8, GSTT2B, POU5F1B, OR2T3, MIR1206, CIMIP6, MIR1205, TBC1D31, SACK1A-AS1, MIR4663, SACK1A, MIR1208, ASAP2, HAS2, HAS2-AS1, ZHX1-C8orf76, C8orf76, ZHX1, FBXO32, DERL1, NTAQ1,
DSCC1, MIR1204, SYT2, APOBEC3B, MTBP, OTOAP1, UTP23, MIR3610, RAD21-AS1, WDR7, RAD21, COL14A1, ATAD2, PRKCI, TAF2, LOC100128164, LRRC34, SAMD7, SEC62, ACTRT3, MYNN, MRPL13, ZNF679, MIR4471, PABPC1,
SNX31, AARD, FAM91A1, POP1, GPR160, CLDN11, DEPTOR, TRHR, ENY2, EBAG9, NUDCD1, LRRC31, TERC, PHC3, ERICH5, TMEM74, CCN3, RRM2B, MIR5680, UBR5, KLF10, ATP6V1C1, ZNF706, NACA4P, SLEAR,
AZIN1, MIR548A3, COX6C, ANKRD46, POLR2K, FBXO43, YWHAZ, ATP6V0E1, SAMD12-AS1, SOX14, CLDN18, EIF3H, MED30, KLHL38, DBR1, A4GNT, RPL30, SNORA72, RIDA, MTDH, SKIL, ABRA, COLEC10, PKHD1L1, LRRIQ4,
ENPP2, TMEM65, ZHX2, RNF7, GRK7, RASA2, DCSTAMP, RNF19A, SPAG1, MIR4661, PIP4P2, MIR569, SLC2A2, EIF5A2, TRIM42, TYW2, PRR23B, FOXL2, FOXL2NB, PRR23A, ESYT3, MRAS, PISRT1, BPESC1, ANXA13,
TSPYL5, KCNS2, LAPTM4B, MTERF3, KCNV1, SLC7A14, RBM12B-AS1, RBM12B, LRRC69, TMEM67, TMEM70, ELOC, SLC26A7, FAM86HP, FLJ39080, MIR2052, EMC2, APOBEC3A_B, MAL2, ATP1B3, MIR3151, BAALC-AS2, DCAF13, ODF1, PXYLP1,
SLC30A8, LRP12, XRN1, ATR, MUC17, NECAB1, OTUD6B, CALB1, RPL22L1, RIPK2, STAU2-AS1, PTGDS, C8G, LCNL1, CLIC3, DPP7, PAXX, LCN12, LCN8, LCN15, SNHG7, LOC100128593, LCN6, LCN10, SNORA17A,
SNORA17B, DIPK1B, CCDC183, TMEM141, CCDC183-AS1, NME9, ARMC8, PIK3CB, PRR23C, MRPS22, COPB2, CEP70, RBP2, RBP1, SNTB1, MAGI1, NIPAL2, UQCRB, CIBAR1, FSBP, LOC100500773, GEM, MIR599, MIR875, RPL7,
RDH10, LOC100130301, UBE2W, MIR378D2, PDP1, CFAP418, LY96, PLEKHF2, SYBU, TNFRSF11B, GHSR, MIR5681B, MIR5681A, OSR2, GDAP1, BAALC-AS1, SLC25A32, C8orf88, FER1L6-AS1, PAQR9, LOC100507389, RGS22, SPSB4, SLC25A36, TRPC1,
LOC100289361, TMEM64, GK5, TMEM212, DECR1, NBN, CHST2, ZMYND19, FBXW5, MIR4479, MIR4292, RABL6, EDF1, AJM1, MAMDC4, PHPT1, TRAF2, LINC00536, DIPK2A, MIR3621, LRRC26, GRIN1, ABCA2, NPDC1, LINC02908,
MAN1B1-DT, MAN1B1, UAP1L1, SAPCD2, ENTPD2, FUT7, PPP1R2, SLC9A9-AS1, ZBTB10, FAIM, LOC100132352, NMNAT3, RAP2B, LINC02906, MATN2, RMDN1, ATP6V0D2, CPNE3, OSGIN2, ECT2, HEY1, PI15, NDUFAF6, TP53INP1, INTS8,
DPH7, CCNE2, E2F5, RBIS, ANGPT1, NCEH1, TNFSF10, TERF1, DCAF4L2, MIR602, EHMT1, FABP5, PMP2, FABP12, FABP9, FABP4, RNF224, ANAPC2, CIMIP2A, TUBB4B, STPG3-AS1, TMEM203, SLC34A3, SSNA1, RNF208,
TPRN, CYSRT1, NDOR1, STPG3, NRARP, NELFB, BAALC, CTHRC1, PSKH2, ZFHX4-AS1, TIPARP-AS1, SSR3, TIPARP, PA2G4P4, LINC00881, FAM185A, CCNL1, PLS1, CA1, CA2, CA3, CA13, IL20RB, ARRDC1, ARRDC1-AS1,
SLC33A1, LOC100507537, DHX36, LINC02877, MIR548AO, PTDSS1, FLJ46284, TRIQK, HNF4G, WWP1, ARHGEF26, MIR5708, STMN2, LOC100288748, ESRP1, DPY19L4, LINC01298, MIR3150A, MIR3150B, MIR2053, ARHGEF26-AS1, MRPL41, TACR1, LRRCC1, SDC2,
EIF3E, PTX3, C3orf36, PLCH1, IMPA1, SLC10A5, ZFAND1, GPR149, GYG1, HLTF, HLTF-AS1, HPS3, CP, SRPRB, PEX2, KCNAB1-AS2, LINC00880, LEKR1, SLC66A1LP, U2SURP, NSMF, ENTPD8, NOXA1, AGTR1, ERICH6,
SIAH2, TM4SF18, SERP1, TM4SF1, EIF2A, TSC22D2, WWTR1-AS1, TM4SF4, IL7, MIR551B, MSL2, CIBAR1-DT, B3GALNT1, MRPS28, ARL14, MIR548AQ, CDH17, LXN, GFM1, SLITRK3, RAD54B, PKIA, ZC2HC1A, RUVBL1, ZNF639,
MFN1, GNB4, KCNMB3, SMC4, TRIM59, SCARNA7, MIR15B, MIR16-2, C3orf80, SNX16, MLF1, SBSPON, CPQ, GMPS, ACKR4, NPHP3, UBA5, RSPO2, IFT80, PLSCR2, PLSCR4, CHMP4C, RYK, CPA3, CDV3,
BFSP2, RAB7A, LOC653712, ACAD9, TF, FZD6, MISO1, RPN1, LINC01565, KCNAB1-AS1, P2RY1, AMOTL2, MIR4788, ANAPC13, KY, CEP63, LOC646903, PFN2, TPSG1, SHOX2, MSC, SLC35G2, NCK1, PLSCR5, IL12A,
MIR3919, SEC61A1, FLJ46066, MCCC1, B3GNT5, CLRN1, LAMP3, SNHG33, ATP11B, ANKUB1, COMMD2, ZNF704, MAGEF1, LINC01014, DPYS, MME, HTR3D, ABCC5-AS1, DVL3, ABCF3, EIF2B5, HTR3E, ZIC1, ZIC4, PPP2R3A,
CNGB3, ZMAT3, TPD52, NMD3, SPTSSB, OTOL1, MCM2, TPRA1, USP13, KPNA4, MRPL47, NDUFB5, REXO1L1P, TNIK, TRPA1, LOC392232, TNK2, PDCD10, LRRC77P, PLD1, DNAJB8-AS1, LOC90246, GATA2, DNAJB8, LINC00886,
CFAP92, DNAJC13, LOC100132891, AADACP1, SUCNR1, ABTB1, GPR171, WWTR1, GOLIM4, HRG, GDF6, PNPLA7, PLOD2, CAMK2N2, SNORD66, PSMD2, EIF4G1, THPO, CHRD, FAM131A, POLR2H, CLCN2, EPHB3, MIR548D1, MIR548AA1,
VWA5B2, ALG3, MIR1224, ABCC5, PARL, HTR3C, BCHE, MFSD1, CRISPLD1, PODXL2, SPATA16, KBTBD12, KCNMB2, MAP6D1, RARRES1, ASTE1, TRH, SI, ACTL6A, DLG1-AS1, MIR4797, DLGAP3, TMCC1-DT, SLC51A, TFRC,
ACP3, EHHADH-AS1, C3orf70, JPH1, TRAM1, GP9, SERPINI2, ZBBX, SERPINI1, ZFHX4, LINC00534, SLCO2A1, CPB1, CRYGS, TBCCD1, AHSG, FETUB, SENP5, LOC253573, PCOLCE2, RNF13, TFDP2, IGSF10, AADACL2, GPR87,
CLRN1-AS1, CNBP, DCUN1D1, STAU2, RAB43, ISY1, ISY1-RAB43, TTC14, RNF168, UBXN7, SMCO1, NRROS, WDR53, CEP19, PIGX, AP2M1, FBXO45, KLHL24, VEPH1, ADIPOQ, ADIPOQ-AS1, BDH1, NUP210P1, TXNRD3, PIK3R4,
COL6A4P2, LOC100287846, ZDHHC19, MIR5704, HMCES, COPG1, NPHP3-AS1, PRDM14, RHO, H1-8, EHHADH, TOPBP1, PLSCR1, EFCC1, WDR49, ZMYM6, LINC00293, DLG1, MIR1248, SNORA63, SNORD2, SNORA81, SNORA4, EIF4A2, RFC4,
NMRAL2P, ZBTB38, LACTB2, LOC286190, ZFPM2, MIR5186, GJB3, GJA4, GJB4, GJB5, PCYT1A, RPL35A, DRC9, LMLN, ANKRD18DP, IGF2BP2-AS1, P2RY13, MCF2L2, SOX2, ECE2, TM4SF19, DYNLT2B, TM4SF19-DYNLT2B, CCDC39, PAK2,
SLC7A13, SMIM12, OPA1-AS1, FYTTD1, MIR922, KLF15, C3orf22, CHST13, OPA1, SNORA58, COL6A6, MGC2889, PLAAT1, ATP13A3, GP5, TMCC1, ATP13A3-DT, LINC00887, HES1, LOC647323, DPPA2P3, MBD4, SNORA7B, LINC00885, IFT122,
MUC13, H1-10-AS1, H1-10, LOC286189, TMEM35B, LOC653160, STK3, MIR4789, TRA2B, DNAJB11, CACNA1H, TMEM207, ACAP2, EXT1, P2RY12, LSG1, SENP2, FAM43A, P2RY14, SLCO5A1, SULF1, MIR548I1, RTP4, RPL39L, MMP16,
LINC00578, MIR944, ATP13A5, PLXNA1, VPS8, UROC1, ZXDC, CFAP100, ALDH1L1-AS1, LOC220729, SNAR-I, GMNC, SOX17, NUDT16, MRPL3, NUDT16L2P, LOC339874, ATP2C1, CPN2, LRRC15, SNORD54, RPS20, MOS, SBF1P1, SNORD87,
SNHG6, TCEA1, SNX4, PLXND1, OSBPL11, ROPN1B, LINC01289, DZIP1L, MIR5092, HEG1, FAM86JP, ALG1L1P, TOR4A, NCOA2, CLDN1, CLDN16, SST, RTP2, LOC100131635, LRCH3, NPBWR1, ALKAL1, IGF2BP2, RTP1, MASP1,
CHCHD7, SDR16C5, VCPIP1, C8orf44, MRPL15, LYPLA1, PVT1, DNAJC19, LOC100134317, COPS5, MIR5002, RUBCN, ALDH1L1-AS2, SLC41A3, CHCHD6, RP1, MBNL1-AS1, LILRA3, RPL32P3, TMEM68, PLAG1, TGS1, UMPS, TCF24, PPP1R42,
TPRG1-AS2, FER1L6, CSPP1, MYBL1, LINC00968, CYP7A1, VXN, RRS1-DT, TRIM55, LINC00967, CRH, ZNF148, MGLL, EEFSEC, KNG1, TMEM41A, OSTN, RSRC1, RUNX1T1, UBE2V2, BCL6, PCMTD1, BPNT2, LOC100507391, PEX5L,
PTTG3P, SNAI2, FXR1, CEBPD, GGH, TTPA, YTHDF3, ALDH1L1, MCM4, YEATS2, SAMD12, CCDC14, ROPN1, EFCAB12, LPP-AS2, FLJ42393, BIN1, LOC286177, LINC00588, ITGB5, TRPS1, ACAD11, NPHP3-ACAD11, MIR124-2, MIR124-2HG,
UBXN2B, SDCBP, ADHFE1, RRS1, PENK, ZNF362, PHC2, MIR3605, ZSCAN20, MYLK-AS1, LINC01299, SLC12A8, ATP6V1H, PYDC2, ETV5, P3H2, MED12L, NKAIN3, LINC01192, LOC401463, BHLHE22, LINC00251, DHFR2, CLXN, C8orf44-SGK3,
XXYLT1, SGK3, LINC00665, PPDPFL, ERAP1, HMGB4, MCMDC2, HSPBAP1, SLC49A4, LOC100129550, CD86, NSMAF, IQCB1, GOLGB1, CCDC50, DNAJC5B, ARMC1, UTS2B, RGS20, XKR9, DGKG, ZBTB11-AS1, OPRK1, PDCL3P4, PCNP,
TRMT10C, ARB2BP, ZBTB11, RB1CC1, SCHIP1, STAG1, SOX2-OT, MIR4470, OPCML, NSUN3, STX19, ASPH, CYP7B1, TRIM62, AK2, AZIN2, MIR548H4, CSMD2-AS1, KRT84, TMEM14EP, KLHL6, C8orf34
